Organism: Homo sapiens
Source: Probes & Drugs

Targets (24):
- HPGD (15-hydroxyprostaglandin dehydrogenase): biochemical pActivity 4.4
- HIF1A (hypoxia inducible factor 1 subunit alpha): biochemical pActivity 6.5
- MTOR (mechanistic target of rapamycin kinase): cellular pActivity 4.61
- MAPK1 (mitogen-activated protein kinase 1): biochemical pActivity 7.0
- MEN1 (menin 1): biochemical pActivity 4.65
- KMT2A (lysine methyltransferase 2A): biochemical pActivity 4.65
- CYP3A4 (cytochrome P450 family 3 subfamily A member 4): biochemical pActivity 4.85
- ADRB1 (adrenoceptor beta 1): cellular pActivity 7.36
- MAPT (microtubule associated protein tau): biochemical pActivity 5.05
- FBXO3 (F-box protein 3): biochemical pActivity 5.2
- TGR: biochemical pActivity 4.35
- TSHR (thyroid stimulating hormone receptor): biochemical pActivity 6.7
- NFKB1 (nuclear factor kappa B subunit 1): biochemical pActivity 6.55
- AMPC: biochemical pActivity 5.3
- FFP: biochemical pActivity 5.4
- CYP1A2 (cytochrome P450 family 1 subfamily A member 2): biochemical pActivity 5.0
- CYP2C19 (cytochrome P450 family 2 subfamily C member 19): biochemical pActivity 4.7
- TDP1 (tyrosyl-DNA phosphodiesterase 1): biochemical pActivity 4.6
- LMNA (lamin A/C): biochemical pActivity 5.05
- HSD17B10 (hydroxysteroid 17-beta dehydrogenase 10): biochemical pActivity 7.0
- ALDH1A1 (aldehyde dehydrogenase 1 family member A1): biochemical pActivity 4.45
- ADRB2 (adrenoceptor beta 2): biochemical pActivity 10.3; cellular pActivity 7.65
- ADRB3 (adrenoceptor beta 3): cellular pActivity 7.4
- KDM4E (lysine demethylase 4E): biochemical pActivity 5.05

Compound: LEVISOPRENALINE
